syndactyly-telecanthus-anogenital and renal malformations syndrome
Rattus norvegicus, Alliance of Genome Resources disease annotations

A syndrome characterized by toe syndactyly, telecanthus and anogenital and renal malformations that has material basis in heterozygous mutation in the FAM58A gene on chromosome Xq28.

Identifier: DOID:0111931
Synonyms: STAR; STAR Syndrome; Syndactyly with Renal and Anogenital Malformations; toe syndactyly, telecanthus, and anogenital and renal malformations
Parent terms: is a autosomal dominant disease; is a syndactyly; is a syndrome; is a Urogenital Abnormalities; is a Hypertelorism
Evidence codes: IEA electronic annotation

Associated genes (1):
- Ccnq (cyclin Q): implicated via orthology, IEA based on CCNQ (Hsa)
